PD182687
Homo sapiens, Probes & Drugs

Targets (11):
- HDAC9 (histone deacetylase 9): biochemical pActivity 4.77
- HDAC10 (histone deacetylase 10): biochemical pActivity 4.77
- HDAC2 (histone deacetylase 2): biochemical pActivity 4.77
- HDAC5 (histone deacetylase 5): biochemical pActivity 4.77
- HDAC7 (histone deacetylase 7): biochemical pActivity 4.77
- HDAC1 (histone deacetylase 1): biochemical pActivity 4.77
- HDAC3 (histone deacetylase 3): biochemical pActivity 4.77
- HDAC4 (histone deacetylase 4): biochemical pActivity 4.77
- HDAC11 (histone deacetylase 11): biochemical pActivity 4.77
- HDAC6 (histone deacetylase 6): biochemical pActivity 4.77
- HDAC8 (histone deacetylase 8): biochemical pActivity 4.77
